Organism: Homo sapiens
Source: Harmonizome dataset GO Biological Process Annotations 2015
Set type: biological process

Genes (85):
ABL1, ACE, AZI2, BAX, BCL2, BTN3A1, CADM1, CCND3, CD151, CD180, CD40, CD40LG, CD79A, CD86, CR2, CRIP3, CRTAM, CTPS1, CXCL12, CXCR4, DOCK2, DOCK8, ELF4, FKBP1A, FKBP1B,
FLT3, FYN, GAPT, HELLS, HPRT1, HSPD1, IFNA10, IFNA14, IFNA16, IFNA17, IFNA21, IFNA4, IFNA5, IFNA6, IFNA7, IFNA8, IFNB1, IFNE, IFNK, IFNW1, IL10, IL15, IL23A, IL7R, IMPDH1,
IMPDH2, ITGAD, ITGAL, ITGAM, ITGB2, LEF1, LILRB1, MALT1, MEF2C, MS4A1, NCSTN, P2RX7, PIK3CG, PLCL2, PPP3CB, PRKCD, PSMB10, PTPRC, RAG2, RC3H1, RC3H2, RIPK2, RPS6, SATB1, SLC11A1,
TBK1, TGFB1, TLR4, TNFRSF4, TNFSF14, TNFSF18, TNFSF4, TP53, WNT4, ZBTB32

Gene set: mononuclear cell proliferation
The expansion of a mononuclear cell population by cell division. A mononuclear cell is a leukocyte with a single non-segmented nucleus in the mature form. (Gene Ontology, GO_0032943)
Link: http://amigo.geneontology.org/amigo/term/GO:0032943
